Set: chrm2
Organism: Homo sapiens
Source: Harmonizome dataset GeneRIF Biological Term Annotations
Set type: biological term
Association: gene-biological term associations from literature-supported statements describing functions of genes
Measurement: association by literature curation
cholinergic receptor, muscarinic 2. The muscarinic cholinergic receptors belong to a larger family of G protein-coupled receptors. The functional diversity of these receptors is defined by the binding of acetylcholine to these receptors and includes cellular responses such as adenylate cyclase inhibition, phosphoinositide degeneration, and potassium channel mediation. Muscarinic receptors influence many effects of acetylcholine in the central and peripheral nervous system. The muscarinic cholinergic receptor 2 is involved in mediation of bradycardia and a decrease in cardiac contractility. Multiple alternatively spliced transcript variants have been described for this gene. [provided by RefSeq, Jul 2008] (NCBI Entrez Gene Database, 1129)

Genes (3):
- CHRM1 (cholinergic receptor muscarinic 1)
- CHRM2 (cholinergic receptor muscarinic 2)
- CHRM3 (cholinergic receptor muscarinic 3)
